Organism: Mus musculus
Source: Alliance of Genome Resources curated wild-type expression
Aspect: anatomical structure

Genes expressed here (22):
- 1110059G02Rik (RIKEN cDNA 1110059G02 gene): (TS23, RNA in situ)
- 4921509J17Rik (RIKEN cDNA 4921509J17 gene): (TS23, RNA in situ)
- Anxa8 (annexin A8): (TS23, RNA in situ)
- Atp1b1 (ATPase, Na+/K+ transporting, beta 1 polypeptide): (TS23, RNA in situ)
- Bambi (BMP and activin membrane-bound inhibitor): (TS23, RNA in situ)
- Btc (betacellulin, epidermal growth factor family member): (TS23, RNA in situ)
- Cebpa (CCAAT/enhancer binding protein alpha): (TS23, RNA in situ)
- Gata3 (GATA binding protein 3): (TS23, RNA in situ)
- Isl1 (ISL1 transcription factor, LIM/homeodomain): (TS23, RNA in situ)
- Kcnk1 (potassium channel, subfamily K, member 1): (TS23, RNA in situ)
- Meis1 (Meis homeobox 1): (TS23, RNA in situ)
- Mpzl2 (myelin protein zero-like 2): (TS23, RNA in situ)
- Myl9 (myosin, light polypeptide 9, regulatory): (TS23, RNA in situ)
- Nfib (nuclear factor I/B): (TS23, RNA in situ)
- Nr3c1 (nuclear receptor subfamily 3, group C, member 1): (TS23, RNA in situ)
- Pitx2 (paired-like homeodomain transcription factor 2): (TS23, RNA in situ)
- Prr5l (proline rich 5 like): (TS23, RNA in situ)
- Rhbg (Rh family B glycoprotein): (TS23, RNA in situ)
- Scel (sciellin): (TS23, RNA in situ)
- Tcf7 (transcription factor 7, T cell specific): (TS23, RNA in situ)
- Tjp2 (tight junction protein 2): (TS23, RNA in situ)
- Usf1 (upstream transcription factor 1): (TS23, RNA in situ)

Structure: glans of female genital tubercle
The glans of female genital tubercle (TS:23-TS:24) is the distal part of the genital tubercle of female, comprised of skin and mesenchyme of glans of female genital tubercle. Derived from distal genital tubercle of female. The distal end of the phallic urethra of female is located within the glans, including the urethral plate epithelium of female and part of the urethral tube epithelium of female. Becomes the glans clitoris at TS:25, when genital tubercle of female becomes clitoris.
Identifier: EMAPA:19170
Parent terms: is a glans of genital tubercle; part of genital tubercle of female
Child terms with annotated genes: mesenchyme of glans of female genital tubercle (10)
